endodermal cell fate specification
Mus musculus, Gene Ontology annotations

The cell fate determination process that results in a cell becoming capable of differentiating autonomously into an endoderm cell in an environment that is neutral with respect to the developmental pathway; upon specification, the cell fate can be reversed.

Identifier: GO:0001714
Synonyms: endoderm cell fate specification
Parent terms: is a cell fate specification; part of endodermal cell fate commitment
Aspect: biological process
Evidence codes: IBA biological aspect of ancestor; IMP mutant phenotype; ISO sequence orthology

Genes annotated directly (6):
- Pou5f1 (POU domain, class 5, transcription factor 1): acts upstream of or within, ISO PMID:21245162
- Hnf1b (HNF1 homeobox B): acts upstream of or within, IMP PMID:18635606
- Nanog (Nanog homeobox): acts upstream of or within, ISO PMID:21245162
- Sox17 (SRY (sex determining region Y)-box 17): involved in, IMP (part of cardiogenic plate morphogenesis; part of embryonic heart tube morphogenesis; part of embryonic foregut morphogenesis; part of endodermal digestive tract morphogenesis) PMID:21305474
- Sox2 (SRY (sex determining region Y)-box 2): acts upstream of or within, ISO PMID:21245162
- Eomes (eomesodermin): acts upstream of or within, IMP PMID:21245162 | involved in, IBA
